Organism: Gallus gallus
Source: Gene Ontology annotations
Aspect: biological process
Evidence codes: IEA electronic annotation

Genes annotated directly (1):
- YTHDF2 (YTH domain family, member 2): involved in, IEA

GO term: spermatogonial cell division
The mitotic divisions of the primary spermatogonial cell (a primordial male germ cell) to form secondary spermatogonia (primary spermatocytes).
Identifier: GO:0007284
Synonyms: spermatogonium division
Parent terms: is a cell division; part of spermatogenesis
